hypotrichosis 7
Danio rerio, Alliance of Genome Resources disease annotations

A hypotrichosis that has material basis in a autosomal recessive mutation of the LIPH gene on chromosome 3q27.2.

Identifier: DOID:0110704
Synonyms: alopecia universalis congenita, Mari type; Hypotrichosis, Localized, Autosomal Recessive, 2; HYPT7; LAH2; LIPH-RELATED CONDITION; total hypotrichosis, Mari type
Parent terms: is a autosomal recessive disease; is a hypotrichosis; is a alopecia
Evidence codes: IEA electronic annotation

Associated genes (2):
- lipia (lipase Ia): implicated via orthology, IEA based on LIPH (Hsa)
- lipib (lipase Ib): implicated via orthology, IEA based on LIPH (Hsa)
